# lung squamous cell carcinoma

Organism: Mus musculus
Source: miEAA, MNDR mature

microRNAs (1):
mmu-miR-141-3p
